Opc L1-6 Pdgfra Col20A1 (id:481)
Homo sapiens, Enrichr library HuBMAP ASCT plus B augmented w RNAseq Coexpression

Set type: marker genes of a cell type
Resource: https://hubmapconsortium.github.io/ccf-asct-reporter/

Genes (100):
- AGAP1 (ArfGAP with GTPase domain, ankyrin repeat and PH domain 1)
- AIF1L (allograft inflammatory factor 1 like)
- AMOTL2 (angiomotin like 2)
- ARFGEF3 (ARFGEF family member 3)
- ARHGAP32 (Rho GTPase activating protein 32)
- ARHGAP39 (Rho GTPase activating protein 39)
- ARHGEF16 (Rho guanine nucleotide exchange factor 16)
- ASPNAT (aspartate N-acetyltransferase)
- ATP1B1 (ATPase Na+/K+ transporting subunit beta 1)
- BAIAP2 (BAR/IMD domain containing adaptor protein 2)
- BOK (BCL2 family apoptosis regulator BOK)
- BRSK2 (BR serine/threonine kinase 2)
- C1orf226 (chromosome 1 open reading frame 226)
- C1QL1 (complement C1q like 1)
- C2CD4C (C2 calcium dependent domain containing 4C)
- C2orf72 (chromosome 2 open reading frame 72)
- CADM4 (cell adhesion molecule 4)
- CAMK2N2 (calcium/calmodulin dependent protein kinase II inhibitor 2)
- CAMSAP3 (calmodulin regulated spectrin associated protein family member 3)
- CASKIN2 (CASK interacting protein 2)
- CDC42EP4 (CDC42 effector protein 4)
- CDK18 (cyclin dependent kinase 18)
- CDR2L (cerebellar degeneration related protein 2 like)
- CDS1 (CDP-diacylglycerol synthase 1)
- CELSR2 (cadherin EGF LAG seven-pass G-type receptor 2)
- CEP170B (centrosomal protein 170B)
- CKB (creatine kinase B)
- CKMT1A (creatine kinase, mitochondrial 1A)
- CKMT1B (creatine kinase, mitochondrial 1B)
- CMTM4 (CKLF like MARVEL transmembrane domain containing 4)
- COBL (cordon-bleu WH2 repeat protein)
- CPE (carboxypeptidase E)
- CPLX1 (complexin 1)
- CSPG5 (chondroitin sulfate proteoglycan 5)
- DAB2IP (DAB2 interacting protein)
- DAGLA (diacylglycerol lipase alpha)
- DDR1 (discoidin domain receptor tyrosine kinase 1)
- EEF1A2 (eukaryotic translation elongation factor 1 alpha 2)
- EFNA1 (ephrin A1)
- EPB41L1 (erythrocyte membrane protein band 4.1 like 1)
- EPB41L4B (erythrocyte membrane protein band 4.1 like 4B)
- FA2H (fatty acid 2-hydroxylase)
- FAM131C (family with sequence similarity 131 member C)
- FAM222A (family with sequence similarity 222 member A)
- FGFR3 (fibroblast growth factor receptor 3)
- GALNT18 (polypeptide N-acetylgalactosaminyltransferase 18)
- GAREM1 (GRB2 associated regulator of MAPK1 subtype 1)
- GNA11 (G protein subunit alpha 11)
- GPC1 (glypican 1)
- GPR37 (G protein-coupled receptor 37)
- HDAC11 (histone deacetylase 11)
- HR (HR lysine demethylase and nuclear receptor corepressor)
- HSPA12A (heat shock protein family A (Hsp70) member 12A)
- IGSF3 (immunoglobulin superfamily member 3)
- INPP5J (inositol polyphosphate-5-phosphatase J)
- JPH1 (junctophilin 1)
- KIF25 (kinesin family member 25)
- LGI3 (leucine rich repeat LGI family member 3)
- LRP11 (LDL receptor related protein 11)
- MAL2 (mal, T cell differentiation protein 2)
- MAPK8IP1 (mitogen-activated protein kinase 8 interacting protein 1)
- MMP15 (matrix metallopeptidase 15)
- MYH14 (myosin heavy chain 14)
- NECTIN1 (nectin cell adhesion molecule 1)
- NGEF (neuronal guanine nucleotide exchange factor)
- NHSL3 (NHS like 3)
- NOS1AP (nitric oxide synthase 1 adaptor protein)
- PCDH1 (protocadherin 1)
- PCLO (piccolo presynaptic cytomatrix protein)
- PLEKHA6 (pleckstrin homology domain containing A6)
- PLEKHH1 (pleckstrin homology, MyTH4 and FERM domain containing H1)
- PLXNB1 (plexin B1)
- PPFIA3 (PPFI scaffold protein A3)
- PPP2R2C (protein phosphatase 2 regulatory subunit Bgamma)
- PRIMA1 (proline rich membrane anchor 1)
- PTPRF (protein tyrosine phosphatase receptor type F)
- PTPRU (protein tyrosine phosphatase receptor type U)
- RAP1GAP (RAP1 GTPase activating protein)
- RTKN (rhotekin)
- SEZ6L2 (seizure related 6 homolog like 2)
- SHROOM2 (shroom family member 2)
- SLC44A3 (solute carrier family 44 member 3)
- SOWAHA (sosondowah ankyrin repeat domain family member A)
- SOWAHB (sosondowah ankyrin repeat domain family member B)
- SOX9 (SRY-box transcription factor 9)
- SPTBN2 (spectrin beta, non-erythrocytic 2)
- SRCIN1 (SRC kinase signaling inhibitor 1)
- SRRM3 (serine/arginine repetitive matrix 3)
- SYT7 (synaptotagmin 7)
- TBC1D16 (TBC1 domain family member 16)
- TGFA (transforming growth factor alpha)
- TMEM132A (transmembrane protein 132A)
- TMEM54 (transmembrane protein 54)
- TPPP (tubulin polymerization promoting protein)
- VWA1 (von Willebrand factor A domain containing 1)
- VWA5B2 (von Willebrand factor A domain containing 5B2)
- WNK2 (WNK lysine deficient protein kinase 2)
- WWC1 (WW and C2 domain containing 1)
- ZNF488 (zinc finger protein 488)
- ZNRF3 (zinc and ring finger 3)
